Organism: Homo sapiens
Source: Enrichr library DisGeNET
Set type: genes associated with a disease
Resource: https://www.disgenet.org

Genes (80):
- EDN1 (endothelin 1)
- EGFR (epidermal growth factor receptor)
- COX8A (cytochrome c oxidase subunit 8A)
- NOD2 (nucleotide binding oligomerization domain containing 2)
- CD14 (CD14 molecule)
- LDHA (lactate dehydrogenase A)
- CCL5 (C-C motif chemokine ligand 5)
- SERPINE1 (serpin family E member 1)
- TGFB1 (transforming growth factor beta 1)
- MT-CO2 (mitochondrially encoded cytochrome c oxidase II)
- CYP2C9 (cytochrome P450 family 2 subfamily C member 9)
- PTGS2 (prostaglandin-endoperoxide synthase 2)
- RUNX3 (RUNX family transcription factor 3)
- GAST (gastrin)
- IL1A (interleukin 1 alpha)
- ACE (angiotensin I converting enzyme)
- CYP1A1 (cytochrome P450 family 1 subfamily A member 1)
- PTGER1 (prostaglandin E receptor 1)
- ATP4A (ATPase H+/K+ transporting subunit alpha)
- AGTR1 (angiotensin II receptor type 1)
- IL10 (interleukin 10)
- PLAAT1 (phospholipase A and acyltransferase 1)
- TBC1D9 (TBC1 domain family member 9)
- PGC (progastricsin)
- ABO (ABO, alpha 1-3-N-acetylgalactosaminyltransferase and alpha 1-3-galactosyltransferase)
- CDKN2C (cyclin dependent kinase inhibitor 2C)
- CXCL8 (C-X-C motif chemokine ligand 8)
- MIR27A (microRNA 27a)
- GSR (glutathione-disulfide reductase)
- CYP2C8 (cytochrome P450 family 2 subfamily C member 8)
- VEGFA (vascular endothelial growth factor A)
- GZMB (granzyme B)
- CPOX (coproporphyrinogen oxidase)
- PPIG (peptidylprolyl isomerase G)
- MIR146A (microRNA 146a)
- CHST2 (carbohydrate sulfotransferase 2)
- SCT (secretin)
- CYP2C18 (cytochrome P450 family 2 subfamily C member 18)
- HMOX1 (heme oxygenase 1)
- PPARG (peroxisome proliferator activated receptor gamma)
- S100A8 (S100 calcium binding protein A8)
- TNF (tumor necrosis factor)
- NOD1 (nucleotide binding oligomerization domain containing 1)
- DDX53 (DEAD-box helicase 53)
- SERPINB2 (serpin family B member 2)
- IL1RN (interleukin 1 receptor antagonist)
- BCL2 (BCL2 apoptosis regulator)
- HRH2 (histamine receptor H2)
- CYP3A4 (cytochrome P450 family 3 subfamily A member 4)
- SLCO1B1 (solute carrier organic anion transporter family member 1B1)
- AGT (angiotensinogen)
- IRF6 (interferon regulatory factor 6)
- MT-CO1 (mitochondrially encoded cytochrome c oxidase I)
- CYP1A2 (cytochrome P450 family 1 subfamily A member 2)
- CNR1 (cannabinoid receptor 1)
- PTGER3 (prostaglandin E receptor 3)
- CYP2E1 (cytochrome P450 family 2 subfamily E member 1)
- ADA (adenosine deaminase)
- CCND1 (cyclin D1)
- CDKN2B (cyclin dependent kinase inhibitor 2B)
- TLR4 (toll like receptor 4)
- ATP12A (ATPase H+/K+ transporting non-gastric alpha2 subunit)
- CMA1 (chymase 1)
- IL1B (interleukin 1 beta)
- MMP7 (matrix metallopeptidase 7)
- MEN1 (menin 1)
- ABCB1 (ATP binding cassette subfamily B member 1)
- IL2 (interleukin 2)
- MIR499A (microRNA 499a)
- CDKN1B (cyclin dependent kinase inhibitor 1B)
- EEF1A2 (eukaryotic translation elongation factor 1 alpha 2)
- TREM1 (triggering receptor expressed on myeloid cells 1)
- KRT18 (keratin 18)
- A4GNT (alpha-1,4-N-acetylglucosaminyltransferase)
- HPGD (15-hydroxyprostaglandin dehydrogenase)
- CYP2C19 (cytochrome P450 family 2 subfamily C member 19)
- CDKN1A (cyclin dependent kinase inhibitor 1A)
- PTGS1 (prostaglandin-endoperoxide synthase 1)
- ERVW-1 (endogenous retrovirus group W member 1, envelope)
- COX5A (cytochrome c oxidase subunit 5A)

Gene set: Peptic Ulcer
